GO term: intracellularly cyclic nucleotide-activated monoatomic cation channel activity
Species: Caenorhabditis elegans
Database: Gene Ontology annotations
Description: Enables the transmembrane transfer of a monoatomic cation by a channel that opens when intracellular cyclic nucleotide has been bound by the channel complex or one of its constituent parts.
Identifier: GO:0005221
Synonyms: intracellular cyclic nucleotide activated monoatomic cation channel activity; intracellular cyclic nucleotide-activated monoatomic cation channel activity
Parent terms: is a intracellularly ligand-gated monoatomic ion channel activity; is a cyclic nucleotide-activated monoatomic ion channel activity; is a ligand-gated monoatomic cation channel activity
Child terms with annotated genes: intracellularly cAMP-activated cation channel activity (6); intracellularly cGMP-activated cation channel activity (6)
Aspect: molecular function
Evidence codes: IEA electronic annotation

Genes annotated directly: enables, IEA (6):
che-6 cng-1 cng-2 cng-3 tax-2 tax-4
